Organism: Homo sapiens
Source: ChEA3 tissue library, other lower GI
Content: genes co-expressed with the factor in samples of this tissue

Co-expressed genes (300):
RIMOC1, CALM2P2, ZBTB33, ZBTB6, TMEM263, LYSMD3, BBS10, RAB5A, SLC36A4, CCNJ, CATSPERE, PATE2, ZNF25, UBE2D1, FKTN, QKI, PPP2R5E, CLIC4, RP3-468K18.6, PURB, VN1R83P, RWDD4, TRPC1, RBMS1, AC069282.6,
BMI1, SGPP1, TIGD7, ZXDB, GOLT1B, SPATA31H1, GNPDA2, DDX6, RNF146, UBLCP1, IPO7, SOCS4, ZHX1, MANEA, TMX3, ERGIC2, UBE2E1, PIGK, CHIC1, DIMT1, BPNT2, CGGBP1, SAR1A, PCNP, MBLAC2,
VPS26A, MOSPD2, ETAA1, OSTCP1, RP13-210D15.8, TUBE1, TRUB1, PRKAR1A, ZBTB26, RP11-686D22.3, FBXO11, POLR2M, STAM2, IKZF5, RANBP6, ATAD1, TIPRL, CTD-2623N2.3, TRAPPC6B, FOXD4L5, CTC-493P15.2, VN1R81P, NDFIP1, MOB1B, SMIM13,
DCUN1D4, ZNF770, SPCS3, AC008746.5, RRM2B, POT1, NXT2, RBM18, CDC50A, SS18, CAPZA1, GTF2A1, EPM2AIP1, DCAF17, IGIP, PPP1CB, RAD23B, RP11-30L15.4, VAMP4, UBE2D3, RP11-526D8.11, FAM8A1, RB1, ZBTB21, TRIM60P18,
CBFB, MINAR1, MMGT1, RP11-603J24.9, NUFIP2, KATNAL1, RP4-800G7.3, SLC22A15, SLC22A16, SYNCRIP, AC008914.1, RNF139, FCF1P2, ZDHHC17, ZNF354C, TBC1D15, ANKRD13C, SEC63, POLI, BIVM, CDC27, MAP4K5, EFCAB7, ZFP69, RP11-255H23.5,
ATG4C, TNPO1, ABCE1, PPP6C, TRMT1L, PRPS1P2, UFM1, WDR26, GNAQ, AC079753.4, KLHL9, AZI2, CTD-2561J22.2, GABPA, TAF5, RP11-110I1.5, TMED10, RAB11FIP2, NFYB, ELOCP19, CTAGE7P, ERVFRD-3, PTPN11, BMS1P16, ZFP1,
PRKAA1, GOPC, ACTR2, ELOVL5, ELOVL4, MYSM1, TTC14, ARL1, RP11-611L7.2, EXOC5, MICU2, SLC25A36, TAS2R20, TMX1, ZNF670, RP11-242D8.2, INTS2, GPR180, CACNA2D1, ZMPSTE24, TRAK2, ADAM10, FMR1, SPATA9, MIER1,
RP11-724O16.1, UHMK1, PPP3R1, FAM199X, MARCHF5, NEDD1, JMY, ATP6AP2, FRS2, CNEP1R1, FAM76B, SMIM17, YAP1, ZBTB1, RECQL, RP11-210N13.1, C2orf66, CRYZP1, ZNF878, SLC25A46, UBE2Q2, MTX3, OCLM, RP11-488L18.4, LRRC39,
CTD-2062F14.2, RAB12, RP11-1365D11.1, YIPF6, IFT80, BNIP2, SIRT1, SLAIN2, ARPP19, GOLGA8J, LZTFL1, FHIP2A, STYX, MIS12, DCK, TRMT13, TRAM1, RP11-397J20.1, IMPACT, ZNF624, C18orf54, KIFBP, RP11-598P20.3, BCLAF1, UBA3,
PCMTD2, GTF2H2C_2, ZRANB2, ELMOD2, MTERF3, ZKSCAN8, RP11-562I5.1, HAUS6, RFXAP, SCOC, MATN3, RP11-258C19.4, RP11-537E18.1, NMD3, NOXRED1, CCDC82, SLC66A3, PRDM10, COPS2, LIG4, SSR1, PTAR1, CPNE3, RP11-463D19.2, SMARCAD1,
CDC42, NAA50, RP3-382I10.7, PAX6, TSLIG3B, TRAPPC13, ORMDL1, VAMP7, NECAB1, FAM13B, PEX3, C6orf120, SLC30A6, ZFP28, RP11-562I5.2, SPART, RP11-573M3.3, FBXL3, DCD, CUL4B, C5orf22, MTMR6, BCAS2, LRRC70, MSANTD2,
GMFB, DNAJC25-GNG10, TMED8, PAQR3, LARP4, PABIR1, EIF3EP1, GULP1, NAA30, SNTB2, WDR47, SLC19A2, PDC, RP11-365F18.6, TAF1A, RP11-326C3.16, RBAK, GXYLT1, RAB18, RBBP9, CARNMT1, OSBPL8, CCDC117, CLDND1, ZNF112

Transcription factor: ZNF449 (zinc finger protein 449)
